Organism: Mus musculus
Source: MSigDB 2026.2.Mm, GO biological process

Members (48):
- Abcc2 (ATP-binding cassette, sub-family C member 2)
- Acaa1a (acetyl-Coenzyme A acyltransferase 1A)
- Acaa1b (acetyl-Coenzyme A acyltransferase 1B)
- Acsl1 (acyl-CoA synthetase long-chain family member 1)
- Cryz (crystallin, zeta)
- Cyp1a1 (cytochrome P450, family 1, subfamily a, polypeptide 1)
- Cyp1a2 (cytochrome P450, family 1, subfamily a, polypeptide 2)
- Cyp1b1 (cytochrome P450, family 1, subfamily b, polypeptide 1)
- Cyp2b10 (cytochrome P450, family 2, subfamily b, polypeptide 10)
- Cyp2b13 (cytochrome P450, family 2, subfamily b, polypeptide 13)
- Cyp2b19 (cytochrome P450, family 2, subfamily b, polypeptide 19)
- Cyp2b23 (cytochrome P450, family 2, subfamily b, polypeptide 23)
- Cyp2b9 (cytochrome P450, family 2, subfamily b, polypeptide 9)
- Cyp2c23 (cytochrome P450, family 2, subfamily c, polypeptide 23)
- Cyp2c29 (cytochrome P450, family 2, subfamily c, polypeptide 29)
- Cyp2c37 (cytochrome P450, family 2. subfamily c, polypeptide 37)
- Cyp2c38 (cytochrome P450, family 2, subfamily c, polypeptide 38)
- Cyp2c39 (cytochrome P450, family 2, subfamily c, polypeptide 39)
- Cyp2c40 (cytochrome P450, family 2, subfamily c, polypeptide 40)
- Cyp2c50 (cytochrome P450, family 2, subfamily c, polypeptide 50)
- Cyp2c54 (cytochrome P450, family 2, subfamily c, polypeptide 54)
- Cyp2c55 (cytochrome P450, family 2, subfamily c, polypeptide 55)
- Cyp2c65 (cytochrome P450, family 2, subfamily c, polypeptide 65)
- Cyp2c66 (cytochrome P450, family 2, subfamily c, polypeptide 66)
- Cyp2c67 (cytochrome P450, family 2, subfamily c, polypeptide 67)
- Cyp2c68 (cytochrome P450, family 2, subfamily c, polypeptide 68)
- Cyp2c69 (cytochrome P450, family 2, subfamily c, polypeptide 69)
- Cyp2c70 (cytochrome P450, family 2, subfamily c, polypeptide 70)
- Cyp3a11 (cytochrome P450, family 3, subfamily a, polypeptide 11)
- Cyp3a16 (cytochrome P450, family 3, subfamily a, polypeptide 16)
- Cyp3a41a (cytochrome P450, family 3, subfamily a, polypeptide 41A)
- Cyp3a44 (cytochrome P450, family 3, subfamily a, polypeptide 44)
- Dpyd (dihydropyrimidine dehydrogenase)
- Fmo4 (flavin containing monooxygenase 4)
- Gstm1 (glutathione S-transferase, mu 1)
- Gstm2 (glutathione S-transferase, mu 2)
- Gstm4 (glutathione S-transferase, mu 4)
- Gstm5 (glutathione S-transferase, mu 5)
- Gstm7 (glutathione S-transferase, mu 7)
- Gsto1 (glutathione S-transferase omega 1)
- Nos1 (nitric oxide synthase 1, neuronal)
- Nr1i2 (nuclear receptor subfamily 1, group I, member 2)
- Nudt15 (nudix hydrolase 15)
- Pon3 (paraoxonase 3)
- Prkce (protein kinase C, epsilon)
- Ugt1a1 (UDP glucuronosyltransferase 1 family, polypeptide A1)
- Ugt2b1 (UDP glucuronosyltransferase 2 family, polypeptide B1)
- Upp2 (uridine phosphorylase 2)

Set: GOBP_XENOBIOTIC_CATABOLIC_PROCESS
xenobiotic catabolic process
Exact source: GO:0042178
